Organism: Homo sapiens
Source: Harmonizome dataset TISSUES Text-mining Tissue Protein Expression Evidence Scores
Set type: tissue
Association: protein-tissue associations from automated text-mining of biomedical literature
Measurement: association by text-mining

Genes (480):
GFAP, NES, RICTOR, AQP4, FOXJ1, SYP, DIO2, EFHC1, ENO2, RBFOX3, CFAP52, MARCHF7, GPR50, HYDIN, OLIG2, SPAG6, TTLL8, TTR, TH, CAMSAP1, DES, PACRG, DNAAF2, DIO3, PCNA,
DCX, LRP10, MBP, DBI, RSPH9, ARPC4, FGF2, VANGL2, NF2, CCDC85C, MSI1, FOS, GJA1, SLC16A7, MAGI3, ANXA1, HGFAC, GLUL, AQP1, SAXO4, CAPS, RFX3, MAGEH1, GLB1, FABP7,
PYGB, NSMCE3, PYGL, PYGM, NGF, GJB1, KIAA0586, CDH2, LRP2, BDNF, PAM, GNRH1, TTLL6, NPS, CEP120, SLC38A1, DYNC2LI1, TAC1, MYO9A, AVP, TUBG1, FRRS1, SOX2, SHH, NMUR2,
CELSR1, SLC16A1, PTPRS, STK33, CNTF, GDNF, TNC, SLC22A3, IDH1, SPZ1, PBX4, RAX, PTPRZ1, NCAM1, CD24, ANKRD26, CRTC3, MAP2, SLC11A2, CLMN, PKD2L1, NOG, SST, FGF1, ALB,
TSHB, FN1, NPY, NKX2-2, IFT88, KIF27, ADAM21, LEP, PDPN, KAT6B, SMARCAD1, TRMT1, NOTCH1, AQP8, HOXA6, SLC30A7, PROM1, TJP1, TAP1, LEPR, GJD2, SPAG16, SYBU, ZFHX4, MAOB,
LDLR, MAOA, CPE, RSPH1, APBA3, SLC2A1, DAGLB, VAC14, ECRG4, EZR, TIAM2, DBH, ELAVL3, SLC16A2, SERPINA6, TPP1, UBE2D1, SLC23A1, EFNB3, SPEF2, AIF1, ANXA4, NTSR2, GCK, UTS2,
SLC6A12, SLC13A4, NCAN, NMU, SCGN, ADPRH, CA12, CALB1, PDLIM3, PARP9, ID2, CCNG1, IGF1, NUMB, SLC16A4, PTBP1, HIBADH, CCK, SNPH, HSF2, PRICKLE2, DNAH8, SLC2A2, PLTP, RIC8A,
EDA, KCNJ8, CELSR3, ABCA8, SLC16A3, MSRB2, TECTA, EGFR, FGF12, TF, EYA3, PDLIM4, CD99, CLU, SIM1, SLC1A2, GJB2, ENPEP, FGFR1, B3GAT1, ACHE, NECTIN1, MSI2, COMT, CLDN5,
CNTLN, SFMBT1, FTL, PAX6, KCNJ10, AQP9, FOXB1, UTS2B, DDC, FTH1, MLC1, PLXNC1, CALCA, CHGA, STAM, CLDN3, SCNN1B, DAGLA, ACTL6A, DMD, AGRP, PCM1, PCDH11Y, APBB1, CA1,
SSTR4, GLI3, RBP1, GRAP, PRNP, CAV1, ATP7A, NPFFR2, PCDH11X, WWOX, MGMT, MT4, ZNF148, NPFF, SLC7A5, MLF1, ENTPD5, MGAT4C, TP53, VAX1, ALDH7A1, CD46, CELSR2, NUMBL, CADM3,
ACP3, CD68, EPRS1, GJB6, ANXA6, NUDC, HPGDS, HEPACAM, TAPBP, AQP5, PAFAH1B1, SNTA1, BMPR2, FXYD2, PBX3, SOX1, CA14, VGF, MAGED1, CALM2, CALM3, CALM1, DBX1, AANAT, FXR2,
FAAH, TSHR, KCNK3, EPB41, NPFFR1, SLC5A3, FGF13, BBS4, FUT4, SLC1A3, TSC1, KCNH6, MIRLET7D, CLDN10, AOPEP, RDX, APOE, SPOCK1, CLDN2, TPP2, RPS3, MIB1, SLC6A20, SIX3, DRD5,
FLVCR2, PER2, GSTA3, AQP3, GSTA4, GSTA2, GSTA1, CNST, ADGRG1, VIM, BSN, MIF, PNPO, BCS1L, CRH, GUSB, MYO10, ABCC1, OCLN, MEP1B, MOG, CDH11, MEP1A, SLC6A1, SOCS3,
PBX2, KRT8, PVALB, CRYAB, EDNRB, SRPX2, IDUA, FZD3, ASPM, HSPA4, MSN, DAG1, BMP4, KCNJ9, APOD, SHANK2, QPRT, INS, USP18, ECE2, ATF5, CETN2, SIRT2, NRG2, ABCA2,
SOX9, UTRN, DSC1, CA4, C2, SLC4A4, FERMT1, BBS1, TSC2, BCHE, FERMT3, STRA6, AKR1C3, USP33, TRHDE, KIF11, WSB1, TRH, MT3, SYT17, NDN, PPP1R1B, EPHB2, NDUFA5, SLCO1C1,
ENTPD2, NRCAM, ADD2, PGRMC2, POMC, GRIK1, GCKR, MX1, NDUFB11, KRT18, ERBB4, CRHBP, SELENOS, GAL, FGF10, ERBB3, GLRX, PIGF, TFRC, KRT20, PLD1, CLDN1, CLDN7, TERT, ENPP1,
MGLL, CARTPT, KRT7, SSTR5, SLC30A3, CD200, GJC2, PSPH, FOXD2, CLN5, CALB2, DYSF, ATRN, TXNIP, CLCN2, RARRES2, HES5, CYBRD1, ANXA2, ICAM5, MBD1, HES3, FAXDC2, POLB, ID3,
ARF6, SLC39A4, POTEI, HAP1, QKI, ADH7, SSTR1, S1PR4, IRGM, PCDH15, FXYD1, WASL, ACT, IGF1R, BCL2, POTEF, STC1, SLCO2A1, EPHB3, DAO, GSX2, ALDH1B1, WDFY2, RND3, ARSA,
COL11A1, CREB1, PSEN1, GJC1, EPHA4, SCN3A, ABCC5, CD55, SEMA7A, STAB1, CD59, GALR3, CUL5, SOD3, CD47, ABCC4, GRIA1, GPR17, CNTN6, ENO1, CTNND1, ZFP36, LAMA2, PON3, SLC46A1,
OCRL, SHF, DNM2, DNAH9, LSR

Gene list: ependymal epithelium
Ependymal epithelium lining the ventricular cavities and canals of the CNS is simple, columnar or cuboidal. (BRENDA Tissue and Enzyme Source Ontology, BTO_0000401)
